Organism: Xenopus tropicalis
Source: Gene Ontology annotations
Aspect: biological process
Evidence codes: IBA biological aspect of ancestor

Genes annotated directly (1):
- ahsg (alpha-2-HS-glycoprotein): involved in, IBA

Further genes annotated to more specific terms (2):
- rflna (refilin A)
- rflnb (refilin B)

GO term: negative regulation of bone mineralization
Any process that stops, prevents, or reduces the frequency, rate or extent of bone mineralization.
Identifier: GO:0030502
Synonyms: down regulation of bone mineralization; down-regulation of bone mineralization; downregulation of bone mineralization
Parent terms: is a negative regulation of ossification; is a regulation of bone mineralization; is a negative regulation of biomineral tissue development
Regulates: negatively regulates bone mineralization
Child terms with annotated genes: negative regulation of bone mineralization involved in bone maturation (2)
